# Disorganized Retina Layers MP:0001328

Organism: Mus musculus
Source: Enrichr library MGI Mammalian Phenotype Level 4 2024
Set type: genes associated with a phenotype
Resource: http://www.informatics.jax.org/

Genes (19):
- Tmem98 (transmembrane protein 98)
- Ndp (Norrie disease (pseudoglioma) (human))
- Vsx2 (visual system homeobox 2)
- Mcph1 (microcephaly, primary autosomal recessive 1)
- Col2a1 (collagen, type II, alpha 1)
- Ttpa (tocopherol (alpha) transfer protein)
- Ahr (aryl-hydrocarbon receptor)
- Cerkl (ceramide kinase-like)
- Sox2 (SRY (sex determining region Y)-box 2)
- Ccnd1 (cyclin D1)
- Cdkn1b (cyclin dependent kinase inhibitor 1B)
- TP53BP2
- Hes1 (hes family bHLH transcription factor 1)
- Rorb (RAR-related orphan receptor beta)
- THUMPD3-AS1
- Alkbh1 (alkB homolog 1, histone H2A dioxygenase)
- Rs1 (retinoschisis (X-linked, juvenile) 1 (human))
- Rho (rhodopsin)
- Pitx3 (paired-like homeodomain transcription factor 3)
